increased skin hamartoma incidence
Mus musculus, Mouse Genome Informatics, Mammalian Phenotype annotations of single-gene genotypes

greater than the expected number of a benign formation of a mass of tissue of disproportionate size and distribution in the skin, but composed of an overgrowth of mature cells and tissues that normally occur in this tissue, occurring in a specific population in a given time period

Identifier: MP:0009469
Parent terms: is a increased skin tumor incidence; is a increased hamartoma incidence

Genes whose perturbation gives this phenotype (1):
- Ds (disorganization): Ds/Ds<+> PMID:13587873
